# persistent truncus arteriosus type iv

Organism: Mus musculus
Source: Mouse Genome Informatics, Mammalian Phenotype annotations of single-gene genotypes

complete failure of the common arterial trunk opening out of both ventricles to divide into the aorta and pulmonary artery during development; type i is a form of the lesion with neither pulmonary arterial branch arises from the common trunk, and is more commonly recognized to be a form of pulmonary atresia with ventricular septal defect rather than truncus arteriosus

Genes whose perturbation gives this phenotype (3):
- b2b1854Clo: b2b1854Clo/b2b1854Clo
- b2b1941Clo: b2b1941Clo/b2b1941Clo
- Bmpr2 (bone morphogenetic protein receptor type 2): Bmpr2<b2b2556Clo>/Bmpr2<b2b2556Clo>

Identifier: MP:0011664
Synonyms: persistent truncus arteriosus type 4; PTA, type IV
Parent terms: is a persistent truncus arteriosus
